Organism: Homo sapiens
Source: ChEA3 tissue library, hematopoietic
Content: genes co-expressed with the factor in samples of this tissue

Co-expressed genes (300):
OR5S1P, RNFT1P3, AC069157.1, RP11-158I3.1, OR5D18, RP11-536C10.19, SLC25A15P1, CSN1S2AP, RP11-18O11.1, OR51P1P, OR5L1, RPL23P10, OR8V1P, RP11-385J1.3, COPS5P1, CTD-2258A20.3, RP11-486M3.2, CTD-2544L4.1, RP11-1267H10.3, NCAPD2P1, PRSS45P, KRT18P42, SCN8A, CH17-60O17.1, ISM2,
OR4A44P, ADAM5, DUSP14, SUDS3P1, PGC, AC002069.5, PRSS44P, RP11-427P5.2, RNF183, CTC-459F4.7, BRAT1, AC138649.1, TRPC7, OR6B3, RP11-438O11.1, ECT2L, QRICH2, KRT38, RP11-338N12.1, GAS2, RP11-290L7.3, TMEFF1, WBP2, GOLM1, AURKAIP1,
KRTAP21-1, HHATL, HSPA8P4, HDAC4, ZNF785, NF1P6, RP11-114M1.3, RP11-241F15.7, DBT, RBSN, GTF2H2C, SLC29A4P2, RP11-597A11.3, KLHL40, INSRR, AFAP1, GLRA2, ZNF512B, LRRN2, PHAX, TUBGCP6, LHFPL7, THOP1, RRBP1, KB-1517D11.2,
BARX2, CA15P1, MID1IP1, ZNF687, RANGAP1, CREB3L1, FCRL3, SLC6A16, PLEKHM2, RP11-411B10.4, RP4-808O4.2, NALCN, AC092642.1, OCA2, KCNS2, CTD-2557P19.4, ALX3, ANAPC2, DCAF15, FBRS, PWWP3B, RIPK2, TMEM259, TMEM151B, RFXANK,
COL15A1, MAPK8IP3, ARHGAP4, BRD4, RP11-551L14.4, RP11-262D11.2, PIM3, SLC25A33, FBXW5, SPTY2D1, C18orf32, ARMH4, RPA2P3, NAB2, GDF6, RP11-958N24.1, ZNF598, LAMTOR1, CIC, LIMD2, PNPLA2, CALN1, SBNO2, RFTN1P1, FZR1,
LEMD2, C16orf95, RP11-244F12.1, CDC42BPG, PKD1P1, GTF2H2, RP11-244H18.4, KDM5C, BRD2, H1-10, CHPF2, ABHD17A, ZNF316, PPAN-P2RY11, CYTH1, RAPGEF1, FMNL1, REXO1, RP11-1212A22.1, MTA1, HLA-A, ARHGAP45, ARHGEF2, GRK2, FURIN,
HNRNPL, CLASRP, UBALD1, OR8K2P, RP11-585F1.8, OR5D17P, ZMIZ2, THG1L, INPPL1, STARD10, LMF2, ARID5A, TRAF4, MAP7D1, HLA-B, SUN2, NEURL4, SQSTM1, CITED4, RALY, ARL8A, ACADVL, SLC75A1, CSNK1G2, ACTR1B,
HLA-C, CLCN7, AP004289.1, WNK3, RAB35, IL4R, TELO2, ARFGAP1, CSRNP1, HMG20B, JUNB, NDOR1, PPP1R15A, ERF, STARD3, MGAT4B, CICP14, SBF1, GNA15, HSPA4L, KRT18P33, AMDHD2, RHOT2, HMGA1, ATXN2L,
SH3GL1, FAM234A, PKN1, SNRNP70, C2orf92, SCYL1, KLF13, PPP1R12C, EIF4H, RAB40C, UAP1L1, LENG8, AKT1, RAB5C, MIDN, MYO1G, SART1, ARHGEF1, USP20, KDM4A, MAN2C1, RP5-966M1.6, PRAMEF20, PCBP1, ZC3H12A,
RIN3, RPL36AP45, TSC22D4, MAF1, NPEPL1, PER1, ATXN7L3, PARP10, CEP131, ACIN1, PCARE, LHX5, PHRF1, MYO15B, HSF2BP, EHD1, RNF166, RALGDS, SPATA2L, ADORA2A, PPARGC1A, ABI2, PFKL, CTDP1, PPP1R9B,
SDF4, CSNK1D, SMARCA2, RASAL3, USF2, FLNA, MIB2, RPS3AP23, HDAC10, FOSL2, TP53I13, PIEZO1, DPP7, AP5Z1, TSSC4, IMPDH1, FPGS, ZNF865, KLF16, WASH5P, ACAP3, DNM2, DEF6, ELF4, MAFK,
PLGLA, OGFR, YKT6, VPS51, LRCH4, HSBP1L1, TRAF7, TCIRG1, NOP53, GRK6, CORO1B, ANXA6, MAPKAPK2, NELFB, MAPKAPK3, CSRP3, CLPTM1, IZUMO4, EDC4, PPP6R1, IER2, ZC3H3, PCNX3, PHF1, HSF1

Transcription factor: ZBTB17 (zinc finger and BTB domain containing 17)
